microRNA set: PTRF
Species: Homo sapiens
Database: miEAA, NPInter mature

microRNAs (25):
- hsa-miR-412-3p
- hsa-miR-1267
- hsa-miR-3198
- hsa-miR-657
- hsa-miR-1301-3p
- hsa-miR-342-3p
- hsa-miR-1268a
- hsa-miR-1237-3p
- hsa-miR-660-5p
- hsa-miR-29a-3p
- hsa-miR-1972
- hsa-miR-4309
- hsa-miR-532-3p
- hsa-miR-29c-3p
- hsa-miR-4294
- hsa-miR-130b-3p
- hsa-miR-1197
- hsa-miR-3065-3p
- hsa-miR-3182
- hsa-miR-217-5p
- hsa-miR-3129-5p
- hsa-miR-188-3p
- hsa-miR-4269
- hsa-miR-32-3p
- hsa-miR-29b-2-5p
